GO term: reciprocal meiotic recombination
Species: Bos taurus
Database: Gene Ontology annotations
Description: The cell cycle process in which double strand breaks are formed and repaired through a single or double Holliday junction intermediate. This results in the equal exchange of genetic material between non-sister chromatids in a pair of homologous chromosomes. These reciprocal recombinant products ensure the proper segregation of homologous chromosomes during meiosis I and create genetic diversity.
Identifier: GO:0007131
Synonyms: gene conversion with reciprocal crossover
Parent terms: is a reciprocal homologous recombination; is a meiotic cell cycle process; part of meiosis I
Child terms with annotated genes: meiotic joint molecule formation (1); resolution of meiotic recombination intermediates (9); meiotic DNA double-strand break processing involved in reciprocal meiotic recombination (1); meiotic strand invasion involved in reciprocal meiotic recombination (1); chiasma assembly (1); double-strand break repair involved in meiotic recombination (10)
Aspect: biological process
Evidence codes: IBA biological aspect of ancestor; IEA electronic annotation; ISS sequence or structural similarity

Genes annotated directly (8):
- C3H1orf146 (chromosome 3 C1orf146 homolog): involved in, ISS; IBA
- DMC1 (DNA meiotic recombinase 1): involved in, IEA; IBA
- MND1 (meiotic nuclear divisions 1): involved in, IEA; IBA
- RAD51 (RAD51 recombinase): involved in, IBA; IEA
- SYCE3 (synaptonemal complex central element protein 3): involved in, IEA; IBA
- TEX11 (testis expressed 11): involved in, IBA; IEA
- TRIP13 (thyroid hormone receptor interactor 13): involved in, IBA; IEA
- UCHL3 (ubiquitin C-terminal hydrolase L3): involved in, ISS

Genes annotated directly: involved in, IBA (4):
RAD51D, A0A3Q1LIK2, RAD51C, CNTD1

Genes annotated directly: involved in, IEA (5):
- PSMC3IP (PSMC3 interacting protein)
- RNF212 (ring finger protein 212)
- RNF212B (ring finger protein 212B)
- SHOC1 (shortage in chiasmata 1)
- SPO11 (SPO11 initiator of meiotic double strand breaks)

Further genes annotated to more specific terms (18):
- ANKLE1 (ankyrin repeat and LEM domain containing 1)
- BRCA2 (BRCA2 DNA repair associated)
- BRIP1 (BRCA1 interacting helicase 1)
- BRME1 (break repair meiotic recombinase recruitment factor 1)
- C10H14orf39 (chromosome 10 C14orf39 homolog)
- CENPS (centromere protein S)
- CENPX (centromere protein X)
- ERCC4 (ERCC excision repair 4, endonuclease catalytic subunit)
- FANCD2 (FA complementation group D2)
- FANCM (FA complementation group M)
- FIGNL1 (fidgetin like 1)
- FIRRM (FIGNL1 interacting regulator of recombination and mitosis)
- HFM1 (helicase for meiosis 1)
- HSF2BP (heat shock transcription factor 2 binding protein)
- MSH5 (mutS homolog 5)
- RMI1 (RecQ mediated genome instability 1)
- TOP2A (DNA topoisomerase II alpha)
- ZCWPW1 (zinc finger CW-type and PWWP domain containing 1)
